Organism: Homo sapiens
Source: MSigDB 2026.2.Hs, GO biological process

Members (5):
RAPGEF2, GORASP1, TRPC5, YWHAH, DPYSL5

Set: GOBP_NEGATIVE_REGULATION_OF_DENDRITE_MORPHOGENESIS
negative regulation of dendrite morphogenesis
Exact source: GO:0050774
